Organism: Drosophila melanogaster
Source: Alliance of Genome Resources disease annotations
Evidence codes: IEA electronic annotation

Associated genes (1):
- lok (loki): implicated via orthology, IEA based on CHEK2 (Hsa)

Disease: Li-Fraumeni syndrome 2
A Li-Fraumeni syndrome that has material basis in heterozygous mutation in the CHEK2 gene on chromosome 22q12.1.
Identifier: DOID:0111504
Synonyms: cancer predisposition syndrome, CHEK2-related; LFS2; TPDS4; tumor predisposition syndrome 4; tumor predisposition syndrome 4, breast/prostate/colorectal
Parent terms: is a Li-Fraumeni syndrome; is a Tumor Predisposition Syndrome
